GO term: mitochondrial membrane
Species: Dictyostelium discoideum
Database: Gene Ontology annotations
Description: Either of the lipid bilayers that surround the mitochondrion and form the mitochondrial envelope.
Identifier: GO:0031966
Parent terms: is a organelle membrane; part of mitochondrial envelope
Child terms with annotated genes: mitochondrial outer membrane (29); mitochondrial inner membrane (158)
Aspect: cellular component
Evidence codes: IBA biological aspect of ancestor; IDA direct assay; IEA electronic annotation; ISS sequence or structural similarity

Genes annotated directly (8):
- coq2 (4-hydroxybenzoate nonaprenyltransferase): located in, ISS
- DDB_G0278597 (bacterial transferase hexapeptide repeat-containing protein): is active in, IBA | located in, IEA
- DDB_G0288155 (trimeric LpxA-like domain-containing protein): is active in, IBA | located in, IEA
- mcfK (mitochondrial substrate carrier family protein): located in, ISS; IEA
- mppB (mitochondrial processing peptidase beta subunit): located in, IDA PMID:18603769
- ndufa6 (NADH dehydrogenase ubiquinone 1 alpha subcomplex subunit 6): located in, ISS
- ndufv1 (NADH dehydrogenase ubiquinone flavoprotein 1): located in, ISS
- sfxn (tricarboxylate carrier family protein): located in, ISS; IEA

Genes annotated directly: located in, IEA (19):
- atp9
- cox1/2
- cox10 (UbiA prenyltransferase family protein)
- DDB_G0267648 (hypothetical protein)
- DDB_G0268360 (hypothetical protein)
- DDB_G0278571 (hypoxia induced family protein)
- DDB_G0279059 (mannose-6-phosphate receptor domain-containing protein)
- DDB_G0280129 (hypothetical protein)
- DDB_G0284249 (peptidase M41, FtsH domain-containing protein)
- DDB_G0292610 (hypothetical protein)
- DidioMp35
- nad3
- nad4
- nad4L
- nad6
- pemtA (phosphatidylethanolamine N-methyltransferase)
- pemtB (phosphatidylethanolamine N-methyltransferase)
- rcaA (peptidase M41, FtsH domain-containing protein)
- romo1 (reactive oxygen species modulator)

Genes annotated directly: is active in, IBA (5):
- mcfF (mitochondrial substrate carrier family protein)
- sdhB (complex II, iron-sulfur protein subunit)
- taz (phospholipid/glycerol acyltransferase domain-containing protein)
- tmem14A (transmembrane protein 14 A)
- tmem14B (transmembrane protein 14 B)

Further genes annotated to more specific terms (170):
abcB4, abcB5, ancA, atp1, atp5b, atp5C1, atp5D, atp5e, atp5O, atp6, bcs1lA, bcs1lB, cchl, ccs, coq10-1, coq10-2, coq3, coq4, coq5, coq6, coq7, coq9, cox11, cox3, coxA,
cxdA, cxeA, cxfA, cxgE, cxgS, cyb5r1, cyc1, cytB, DDB_G0267492, DDB_G0267508, DDB_G0267552, DDB_G0268478, DDB_G0269046, DDB_G0269550, DDB_G0270070, DDB_G0270196, DDB_G0270412, DDB_G0272476, DDB_G0273147, DDB_G0273597, DDB_G0274311, DDB_G0274475, DDB_G0275377, DDB_G0275389, DDB_G0275813,
DDB_G0276169, DDB_G0276843, DDB_G0276899, DDB_G0277049, DDB_G0278277, DDB_G0278471, DDB_G0278805, DDB_G0279939, DDB_G0280367, DDB_G0280595, DDB_G0281033, DDB_G0281695, DDB_G0283049, DDB_G0283573, DDB_G0283669, DDB_G0283865, DDB_G0284693, DDB_G0284799, DDB_G0285021, DDB_G0285921, DDB_G0286429, DDB_G0286541, DDB_G0286673, DDB_G0286765, DDB_G0287551,
DDB_G0287621, DDB_G0287825, DDB_G0288971, DDB_G0289203, DDB_G0289335, DDB_G0289465, DDB_G0289895, DDB_G0289897, DDB_G0290197, DDB_G0290311, DDB_G0290495, DDB_G0291852, DDB_G0291892, DDB_G0292430, DDB_G0292722, DDB_G0293388, DDB_G0293480, DDB_G0293828, DDB_G0295753, dnajc19, dymB, etfdh, fdxr, gemA, grpE,
guf1, hemG, hemH, hspA, kmo, mcfA, mcfB, mcfC, mcfD, mcfE, mcfG, mcfH, mcfI, mcfJ, mcfL, mcfM, mcfN, mcfO, mcfP, mcfR, mcfS, mcfT, mcfU, mcfV, mcfW,
mcfX, mcfY, mcfZ, nad1, nad11, nad2, nad5, nad7, nad9, ndufa12, ndufa5, ndufs4, ndufv2, oxaA, oxaB, phbA, phbB, porA, rimA, sdhA, sdhC, sdhD, slc44a2, surf1-1, surf1-2,
timm10, timm16, timm17, timm9, tipC, tom40, tom7, trap1, ucpA, ucpB, ucpC, ucr, uqcrb, uqcrh, uqcrq, vps13A, vps13B, vps13D, vps13E, vps13F
